Organism: Homo sapiens
Source: Orphanet rare diseases and associated genes

Associated genes (2):
- CREB1 (cAMP responsive element binding protein 1): part of a fusion gene, PMID:28114920
- EWSR1 (EWS RNA binding protein 1): part of a fusion gene, PMID:28114920

Disease: Angiomatoid fibrous histiocytoma
A rare soft tissue tumor characterized by a slow-growing, usually painless, subcutaneous nodule, predominantly located in the extremities, less frequently the trunk or head and neck region. Histopathologically, the lesion is well-circumscribed, lobulated, and composed of epitheloid, ovoid, or spindle cells arranged in a nodular and often syncytial pattern, with pseudoangiomatoid spaces and a peripheral fibrous pseudocapsule with a prominent lymphoplasmacytic cuff. The tumor is most common in the first two decades of life and usually follows an indolent course, although local recurrence may occur, while metastasis is rare.
Identifier: ORPHA:569164
Parent terms: is a Rare skin tumor or hamartoma
